Organism: Mus musculus
Source: miEAA, miRBase Family precursor

microRNAs (2):
mmu-mir-142a mmu-mir-142b

microRNA set: mir-142
